cellular response to Thyroid stimulating hormone
Bos taurus, Gene Ontology annotations

Any process that results in a change in state or activity of a cell (in terms of movement, secretion, enzyme production, gene expression, etc.) as a result of a Thyroid stimulating hormone stimulus.

Identifier: GO:1904401
Parent terms: is a response to Thyroid stimulating hormone; is a cellular response to glycoprotein
Aspect: biological process
Evidence codes: IEA electronic annotation

Genes annotated directly (1):
- SLC5A5 (solute carrier family 5 member 5): involved in, IEA
